histone H3K36 trimethyltransferase activity
Xenopus laevis, Gene Ontology annotations

Catalysis of the reaction: L-lysyl36-[histone H3] + 3 S-adenosyl-L-methionine = 3 H+ + N6,N6,N6-trimethyl-L-lysyl36-[histone H3] + 3 S-adenosyl-L-homocysteine. This reaction is the successive addition of three methyl groups to the lysine residue at position 36 of histone H3, producing histone H3K36me3.

Identifier: GO:0140955
Synonyms: histone H3K36 mono/di/trimethylase activity; histone H3K36 trimethylase activity; histone lysine N-trimethyltransferase activity (H3-K36 specific)
Parent terms: is a histone H3K36 methyltransferase activity
Aspect: molecular function
Evidence codes: IEA electronic annotation; ISS sequence or structural similarity

Genes annotated directly (2):
- setd2.L (SET domain containing 2 L homeolog): enables, IEA
- smyd5.L (SMYD family member 5 L homeolog): enables, IEA; ISS
